Organism: Gallus gallus
Source: Gene Ontology annotations
Aspect: cellular component
Evidence codes: IBA biological aspect of ancestor; IEA electronic annotation

Genes annotated directly (2):
- SYCP3: is active in, IBA
- TEX11 (testis expressed 11): colocalizes with, IEA

Genes annotated directly: located in, IEA (7):
FKBP6, HSPA2, PLK1, SGF29, SMC1B, SYCP1, TEX12

Genes annotated directly: is active in, IBA | located in, IEA (4):
- HORMAD1 (HORMA domain containing 1)
- A0A8V0XNL9
- RNF212 (ring finger protein 212)
- HORMAD2 (HORMA domain containing 2)

Further genes annotated to more specific terms (14):
NAIF1, SYCE2, SYCE3, BRCA2, A0A8V1A0G1, BRCA1, RAD51, DMC1, MEI4, BLM, A0A8V0YA49, RAD21L1, RPA1, SMC3

GO term: synaptonemal complex
A proteinaceous scaffold found between homologous chromosomes during meiosis. It consists of 2 lateral elements and a central element, all running parallel to each other. Transverse filaments connect the lateral elements to the central element.
Identifier: GO:0000795
Parent terms: is a synaptonemal structure
Child terms with annotated genes: lateral element (12); central element (6); transverse filament (1)
